GO term: mitochondrial ncRNA surveillance
Species: Macaca mulatta
Database: Gene Ontology annotations
Description: The set of processes involved in identifying and degrading defective or aberrant non-coding RNA transcripts (ncRNAs) within the mitochondrion.
Identifier: GO:0035945
Synonyms: mitochondrial aberrant ncRNA catabolic process; mitochondrial ncRNA quality control; mitochondrial non-coding RNA surveillance
Parent terms: is a mitochondrial RNA surveillance
Aspect: biological process
Evidence codes: IEA electronic annotation

Genes annotated directly (1):
- SUPV3L1 (Suv3 like RNA helicase): involved in, IEA
